Organism: Homo sapiens
Source: Rat Genome Database disease ontology annotations
Evidence codes: EXP inferred from experiment; IAGP association of genotype and phenotype; IDA direct assay; IEP expression pattern; IMP mutant phenotype; ISO sequence orthology

Genes annotated directly (112):
- ABCA6 (ATP binding cassette subfamily A member 6): EXP from CTD PMID:17374397
- AICDA (activation induced cytidine deaminase): IAGP from ClinVar PMID:28492532
- APOE (apolipoprotein E): IAGP from ClinVar PMID:25741868
- ASRGL1 (asparaginase and isoaspartyl peptidase 1): EXP from CTD PMID:16033404
- ATP1A2 (ATPase Na+/K+ transporting subunit alpha 2): IAGP from ClinVar PMID:25741868
- BCL2 (BCL2 apoptosis regulator): EXP from CTD PMID:16033404
- BMP6 (bone morphogenetic protein 6): EXP from CTD PMID:17374397
- CALCRL (calcitonin receptor like receptor): EXP from CTD PMID:17374397
- CARD11 (caspase recruitment domain family member 11): IAGP from ClinVar PMID:28492532
- CASP8 (caspase 8): EXP from CTD PMID:16033404
- CCDC39 (coiled-coil domain 39 molecular ruler complex subunit): IAGP from ClinVar PMID:21131972
- CCL17 (C-C motif chemokine ligand 17): ISO PMID:15491423
- CCL19 (C-C motif chemokine ligand 19): EXP from CTD PMID:17597826
- CCL5 (C-C motif chemokine ligand 5): ISO PMID:15491423
- CCR1 (C-C motif chemokine receptor 1): IMP PMID:18844696
- CCR2 (C-C motif chemokine receptor 2): EXP from CTD PMID:17374397; ISO PMID:10899907
- CCR3 (C-C motif chemokine receptor 3): ISO PMID:22075493
- CCR5 (C-C motif chemokine receptor 5): ISO PMID:16977379
- CD36 (CD36 molecule (CD36 blood group)): EXP from CTD PMID:17374397
- CD3D (CD3 delta subunit of T-cell receptor complex): EXP from CTD PMID:17597826
- CIDEC (cell death inducing DFFA like effector c): EXP from CTD PMID:17374397
- CISH (cytokine inducible SH2 containing protein): EXP from CTD PMID:16033404
- CNTN3 (contactin 3): EXP from CTD PMID:17597826
- CREM (cAMP responsive element modulator): EXP from CTD PMID:17374397
- CTSC (cathepsin C): EXP from CTD PMID:17374397
- CXCL2 (C-X-C motif chemokine ligand 2): EXP from CTD PMID:23178550
- CYP1A1 (cytochrome P450 family 1 subfamily A member 1): EXP from CTD PMID:11312644
- CYP4F22 (cytochrome P450 family 4 subfamily F member 22): IAGP from ClinVar PMID:25741868
- DNAH11 (dynein axonemal heavy chain 11): IAGP from ClinVar PMID:28492532
- DOCK8 (dedicator of cytokinesis 8): IAGP from ClinVar PMID:25741868
- EMB (embigin): EXP from CTD PMID:17374397
- ETS2 (ETS proto-oncogene 2, transcription factor): EXP from CTD PMID:16033404
- F13A1 (coagulation factor XIII A chain): EXP from CTD PMID:17374397
- FAS (Fas cell surface death receptor): IAGP from ClinVar PMID:25741868
- FCGR3B (Fc gamma receptor IIIb): EXP from CTD PMID:16033404
- FGL2 (fibrinogen like 2): EXP from CTD PMID:17374397
- FLT1 (fms related receptor tyrosine kinase 1): IEP PMID:7876550
- FYB1 (FYN binding protein 1): EXP from CTD PMID:16033404
- GRK2 (G protein-coupled receptor kinase 2): EXP from CTD PMID:16033404
- HSD11B1 (hydroxysteroid 11-beta dehydrogenase 1): EXP from CTD PMID:16033404
- IFI30 (IFI30 lysosomal thiol reductase): EXP from CTD PMID:17597826
- IFNG (interferon gamma): EXP from CTD PMID:11312644
- IGSF6 (immunoglobulin superfamily member 6): EXP from CTD PMID:16033404
- IL10 (interleukin 10): EXP from CTD PMID:15347381 | treatment, ISO PMID:23760007
- IL18 (interleukin 18): EXP from CTD PMID:27585668; ISO PMID:9781803 | treatment, ISO PMID:12874202
- IL18BP (interleukin 18 binding protein): treatment, IDA PMID:12874202
- IL1A (interleukin 1 alpha): EXP from CTD PMID:23178550
- IL2 (interleukin 2): EXP from CTD PMID:11312644
- IL2RA (interleukin 2 receptor subunit alpha): EXP from CTD PMID:16033404
- IL32 (interleukin 32): EXP from CTD PMID:17597826
- IL4 (interleukin 4): EXP from CTD PMID:12484431
- IL5 (interleukin 5): EXP from CTD PMID:15347381
- IPCEF1 (interaction protein for cytohesin exchange factors 1): EXP from CTD PMID:17374397
- ITGAM (integrin subunit alpha M): EXP from CTD PMID:16033404
- JAM2 (junctional adhesion molecule 2): ISO PMID:16297198
- JAM3 (junctional adhesion molecule 3): ISO PMID:16297198
- KDR (kinase insert domain receptor): IEP PMID:7876550
- KMO (kynurenine 3-monooxygenase): EXP from CTD PMID:16033404
- MC1R (melanocortin 1 receptor): ISO PMID:20126537
- MEOX1 (mesenchyme homeobox 1): EXP from CTD PMID:16033404
- MIR155 (microRNA 155): treatment, ISO PMID:29404871
- MIR21 (microRNA 21): treatment, ISO PMID:29282578
- MKI67 (marker of proliferation Ki-67): ISO PMID:21294775
- MMP3 (matrix metallopeptidase 3): ISO PMID:10359808; ISO PMID:16977379
- MMP9 (matrix metallopeptidase 9): ISO PMID:10359808; ISO PMID:10415717; ISO PMID:16977379
- MRC1 (mannose receptor C-type 1): EXP from CTD PMID:16033404
- MXD1 (MAX dimerization protein 1): EXP from CTD PMID:17374397
- NAA15 (N-alpha-acetyltransferase 15, NatA auxiliary subunit): IAGP from ClinVar PMID:25741868
- NAMPT (nicotinamide phosphoribosyltransferase): EXP from CTD PMID:17374397
- NAT1 (N-acetyltransferase 1): susceptibility, IAGP PMID:19663877
- NAT2 (N-acetyltransferase 2): susceptibility, IAGP PMID:16533241
- NCF4 (neutrophil cytosolic factor 4): IAGP from ClinVar PMID:28492532
- NFE2L2 (NFE2 like bZIP transcription factor 2): EXP from CTD PMID:23564646
- NINJ1 (ninjurin 1): EXP from CTD PMID:17374397
- NLRC4 (NLR family CARD domain containing 4): IAGP from ClinVar PMID:28492532
- NPSR1 (neuropeptide S receptor 1): treatment, IAGP PMID:24439655
- NUMA1 (nuclear mitotic apparatus protein 1): EXP from CTD PMID:16033404
- OGG1 (8-oxoguanine DNA glycosylase): ISO PMID:15677345
- OSMR (oncostatin M receptor): IAGP from ClinVar PMID:25741868
- PDCD10 (programmed cell death 10): IAGP from ClinVar PMID:15543491
- PHLDA1 (pleckstrin homology like domain family A member 1): EXP from CTD PMID:17374397
- PIM1 (Pim-1 proto-oncogene, serine/threonine kinase): EXP from CTD PMID:16033404
- PLAT (plasminogen activator, tissue type): EXP from CTD PMID:17374397
- PLCB1 (phospholipase C beta 1): IAGP from ClinVar PMID:25741868
- PMM2 (phosphomannomutase 2): IAGP from ClinVar PMID:25741868
- POLE (DNA polymerase epsilon, catalytic subunit): IAGP from ClinVar PMID:25741868
- PRDX4 (peroxiredoxin 4): EXP from CTD PMID:16033404
- PSTPIP1 (proline-serine-threonine phosphatase interacting protein 1): IAGP from ClinVar PMID:25741868; IAGP from ClinVar PMID:28492532
- QPCT (glutaminyl-peptide cyclotransferase): EXP from CTD PMID:16033404
- RAB32 (RAB32, member RAS oncogene family): EXP from CTD PMID:17374397
- RGS1 (regulator of G protein signaling 1): EXP from CTD PMID:17374397
- SAT1 (spermidine/spermine N1-acetyltransferase 1): EXP from CTD PMID:17374397
- SELE (selectin E): EXP from CTD PMID:17597826
- SLC2A3 (solute carrier family 2 member 3): EXP from CTD PMID:17374397
- SLC6A1 (solute carrier family 6 member 1): IAGP from ClinVar PMID:25363768
- SLC7A5 (solute carrier family 7 member 5): EXP from CTD PMID:17374397
- SOCS1 (suppressor of cytokine signaling 1): EXP from CTD PMID:16033404
- SOCS2 (suppressor of cytokine signaling 2): EXP from CTD PMID:16033404
- SPINK5 (serine peptidase inhibitor Kazal type 5): IAGP from ClinVar PMID:11511292
- SPP1 (secreted phosphoprotein 1): EXP from CTD PMID:14555839
- ST6GAL1 (ST6 beta-galactoside alpha-2,6-sialyltransferase 1): EXP from CTD PMID:16033404
- STAC (SH3 and cysteine rich domain): EXP from CTD PMID:16033404
- TAP2 (transporter 2, ATP binding cassette subfamily B member): susceptibility, IAGP PMID:9303338
- TLR4 (toll like receptor 4): IDA PMID:20711192; ISO PMID:18725520
- TLR7 (toll like receptor 7): EXP from CTD PMID:16033404
- TMSB10 (thymosin beta 10): EXP from CTD PMID:17597826
- TNF (tumor necrosis factor): EXP from CTD PMID:15849067
- TNFAIP6 (TNF alpha induced protein 6): EXP from CTD PMID:16033404
- TNFRSF13B (TNF receptor superfamily member 13B): IAGP from ClinVar PMID:16007086; IAGP from ClinVar PMID:25741868
- TSLP (thymic stromal lymphopoietin): treatment, ISO PMID:30187507
- UPP1 (uridine phosphorylase 1): EXP from CTD PMID:16033404
- VEGFA (vascular endothelial growth factor A): IEP PMID:7876550; ISO PMID:7876550

Genes annotated directly: IAGP from ClinVar (8):
- CACNA1D (calcium voltage-gated channel subunit alpha1 D)
- CIC (capicua transcriptional repressor)
- CUL4B (cullin 4B)
- EP300 (EP300 lysine acetyltransferase)
- HYDIN (HYDIN axonemal central pair apparatus protein)
- KCNJ11 (potassium inwardly rectifying channel subfamily J member 11)
- LRBA (LPS responsive beige-like anchor protein)
- TRIO (trio Rho guanine nucleotide exchange factor)

Further genes annotated to more specific terms (87):
ACTL9, ADAM17, AHR, ARMC9, ARTN, BDNF, C3, CCDC80, CCL11, CCL20, CCL22, CCL24, CCL26, CCL27, CD40, CDK13, CDSN, CLDN1, CLDN23, CMA1, COL6A5, CTLA4, CTSE, CX3CL1, CX3CR1,
CXCL10, CXCR3, EMSY, F2, FCGR2A, FLG, GABBR1, GLB1, GSTM1, GSTP1, GSTT1, HAVCR1, HNMT, IFNL3, IL13, IL13RA1, IL13RA2, IL17A, IL17F, IL1B, IL21R, IL23A, IL25, IL31, IL33,
IL4R, IL6, MAPK8, MBL2, MS4A2, NFKBIA, NFKBIZ, NGF, NGFR, NOD1, NTRK1, OVOL1, PCDH1, PHF11, PPARA, PPIA, RELB, RNASE3, S100A8, SELP, SETX, SHARPIN, SHOC2, SLC11A1, STAT6,
TGFB1, TIMD4, TLR2, TLR8, TMEM79, TRAF3IP2, TRPV3, VDR, VNN1, VNN2, WASL, ZNF365

Disease: allergic contact dermatitis
A contact dermatitis that is an allergic skin reaction to foreign chemical or substances leading to red, itchy, weepy reaction where the skin has come into contact with a substance that the immune system recognizes as foreign.
Identifier: DOID:3042
Synonyms: Allergic Contact Dermatitides; allergic eczema; Allergic Eczematous Dermatitides; Allergic Eczematous Dermatitis; atopic eczema
Parent terms: is a contact dermatitis; is a Delayed Hypersensitivity
Child terms with annotated genes: atopic dermatitis (139)
